CD36 (Homo sapiens): relations recorded in curated interaction databases

CD36 interacts with APOB (BioGRID) [PMID 25555908]; APP (IntAct/BioGRID) [PMID 21832049, 32814053]; C3orf52 (IntAct/BioGRID) [PMID 28514442, 33961781]; CAND1 (IntAct/BioGRID) [PMID 21145461]; CD9 (BioGRID/HPRD) [PMID 11238109]; CHRD (BioGRID) [PMID 21988832]; COL1A1 (HPRD) [PMID 2468670]; COL1A2 (HPRD) [PMID 10772928]; COL2A1 (HPRD) [PMID 9334230]; COL4A1 (HPRD) [PMID 9334230]; COL4A2 (HPRD) [PMID 9334230]; COL6A1 (HPRD) [PMID 9334230]; CROT (IntAct/BioGRID) [PMID 28514442, 33961781]; FN1 (HPRD) [PMID 9334230]; FYN (BioGRID/HPRD) [PMID 1715582, 7521304, 29269414]; GPC4 (BioGRID) [PMID 31484922]; HSD11B1 (BioGRID) [PMID 9555943]; IRS1 (BioGRID) [PMID 29269414]; ITGA2B (BioGRID/HPRD) [PMID 11238109]; ITGA6 (BioGRID/HPRD) [PMID 11238109]; ITGB1 (BioGRID/HPRD) [PMID 11238109]; ITGB3 (BioGRID/HPRD) [PMID 11238109]; LDLR (BioGRID) [PMID 9555943]; LYN (IntAct/BioGRID/HPRD) [PMID 1715582, 20037584]; MATK (BioGRID/HPRD) [PMID 9171348].
CD36 interacts with MBOAT7 (IntAct/BioGRID) [PMID 28514442, 33961781]; PTK2 (IntAct) [PMID 20037584]; PXN (IntAct) [PMID 20037584]; SRC (HPRD) [PMID 7521304]; THBS1 (HPRD) [PMID 10772961]; TLR4 (IntAct) [PMID 20037584]; TLR6 (IntAct) [PMID 20037584]; UNG (IntAct) [PMID 32814053]; USP10 (BioGRID) [PMID 33197885]; VLDLR (BioGRID) [PMID 9555943]; YES1 (BioGRID/HPRD) [PMID 1715582, 7521304].